Organism: Homo sapiens
Source: Enrichr library lncHUB lncRNA Co-Expression
Set type: genes whose expression correlates most with the named gene across public RNA-seq samples
Resource: https://amp.pharm.mssm.edu/lnchub/

Genes (100):
- KHDC3L (KH domain containing 3 like, subcortical maternal complex member)
- IRF4 (interferon regulatory factor 4)
- POU5F1B (POU class 5 homeobox 1B)
- ZNF676 (zinc finger protein 676)
- TRIM71 (tripartite motif containing 71)
- LIN28B (lin-28 RNA binding posttranscriptional regulator B)
- TRIML2 (tripartite motif family like 2)
- WDHD1 (WD repeat and HMG-box DNA binding protein 1)
- NANOGP8 (Nanog homeobox retrogene P8)
- VENTX (VENT homeobox)
- SPATA31A1 (SPATA31 subfamily A member 1)
- ZNF549 (zinc finger protein 549)
- TRPM1 (transient receptor potential cation channel subfamily M member 1)
- TULP3 (TUB like protein 3)
- GAPDHS (glyceraldehyde-3-phosphate dehydrogenase, spermatogenic)
- LIN28A (lin-28 RNA binding posttranscriptional regulator A)
- PPT2 (palmitoyl-protein thioesterase 2)
- NR6A1 (nuclear receptor subfamily 6 group A member 1)
- POU5F1 (POU class 5 homeobox 1)
- DPPA4 (developmental pluripotency associated 4)
- DND1 (DND microRNA-mediated repression inhibitor 1)
- FAM53B (family with sequence similarity 53 member B)
- SPATA31A5 (SPATA31 subfamily A member 5)
- RTTN (rotatin)
- ZNF729 (zinc finger protein 729)
- SPATA31A7 (SPATA31 subfamily A member 7)
- ALX1 (ALX homeobox 1)
- R3HCC1L (R3H domain and coiled-coil containing 1 like)
- ZFP42 (ZFP42 zinc finger protein)
- ASB10 (ankyrin repeat and SOCS box containing 10)
- AEN (apoptosis enhancing nuclease)
- EXTL1 (exostosin like glycosyltransferase 1)
- ZNF560 (zinc finger protein 560)
- ZSCAN10 (zinc finger and SCAN domain containing 10)
- SPATA31A3 (SPATA31 subfamily A member 3)
- M6PR (mannose-6-phosphate receptor, cation dependent)
- C16orf96 (chromosome 16 open reading frame 96)
- SLC6A17 (solute carrier family 6 member 17)
- ASB11 (ankyrin repeat and SOCS box containing 11)
- TEAD4 (TEA domain transcription factor 4)
- ZNF716 (zinc finger protein 716)
- GPR161 (G protein-coupled receptor 161)
- OR7C1 (olfactory receptor family 7 subfamily C member 1)
- C10orf90 (chromosome 10 open reading frame 90)
- ZNF534 (zinc finger protein 534)
- CDK2 (cyclin dependent kinase 2)
- OCA2 (OCA2 melanosomal transmembrane protein)
- C19orf85 (chromosome 19 open reading frame 85)
- GPR143 (G protein-coupled receptor 143)
- TYRP1 (tyrosinase related protein 1)
- HPS5 (HPS5 biogenesis of lysosomal organelles complex 2 subunit 2)
- TSPAN10 (tetraspanin 10)
- SOX10 (SRY-box transcription factor 10)
- TET1 (tet methylcytosine dioxygenase 1)
- ABCB5 (ATP binding cassette subfamily B member 5)
- PMEL (premelanosome protein)
- MSTO1 (misato mitochondrial distribution and morphology regulator 1)
- KTI12 (KTI12 chromatin associated homolog)
- PHC1 (polyhomeotic homolog 1)
- PAX3 (paired box 3)
- ZNF723 (zinc finger protein 723)
- RAB38 (RAB38, member RAS oncogene family)
- LRRN4CL (LRRN4 C-terminal like)
- PRDM14 (PR/SET domain 14)
- SERPINB9 (serpin family B member 9)
- L1TD1 (LINE1 type transposase domain containing 1)
- WDR46 (WD repeat domain 46)
- SNX8 (sorting nexin 8)
- CAPN3 (calpain 3)
- KIF17 (kinesin family member 17)
- MLANA (melan-A)
- RPUSD3 (RNA pseudouridine synthase D3)
- SALL4 (spalt like transcription factor 4)
- CLCN7 (Cl-/H+ antiporter 7)
- LNP1 (leukemia NUP98 fusion partner 1)
- TFAP2A (transcription factor AP-2 alpha)
- MRPL44 (mitochondrial ribosomal protein L44)
- ERVW-1 (endogenous retrovirus group W member 1, envelope)
- ART5 (ADP-ribosyltransferase 5)
- AARS2 (alanyl-tRNA synthetase 2, mitochondrial)
- NDUFAF7 (NADH:ubiquinone oxidoreductase complex assembly factor 7)
- PNMA6A (PNMA family member 6A)
- KCNG2 (potassium voltage-gated channel modifier subfamily G member 2)
- NANOG (Nanog homeobox)
- MITF (melanocyte inducing transcription factor)
- NKRF (NFKB repressing factor)
- HSPB2 (heat shock protein family B (small) member 2)
- HDGFL1 (HDGF like 1)
- VRTN (vertebrae development associated)
- UTF1 (undifferentiated embryonic cell transcription factor 1)
- BFAR (bifunctional apoptosis regulator)
- GYPC (glycophorin C (Gerbich blood group))
- DNAJB7 (DnaJ heat shock protein family (Hsp40) member B7)
- CABLES1 (Cdk5 and Abl enzyme substrate 1)
- HYAL4 (hyaluronidase 4)
- SPSB2 (splA/ryanodine receptor domain and SOCS box containing 2)
- RENBP (renin binding protein)
- PRAME (PRAME nuclear receptor transcriptional regulator)
- ACCSL (1-aminocyclopropane-1-carboxylate synthase homolog (inactive) like)
- OR7A5 (olfactory receptor family 7 subfamily A member 5)

Gene list: ERVK-28
